# FAIM2

Organism: Homo sapiens
Source: miEAA, miRTarBase mature

microRNAs (14):
hsa-miR-4267, hsa-miR-875-3p, hsa-miR-7977, hsa-miR-4288, hsa-miR-6836-3p, hsa-miR-6778-3p, hsa-miR-3152-5p, hsa-miR-1231, hsa-miR-3655, hsa-miR-1299, hsa-miR-6791-3p, hsa-miR-632, hsa-miR-6128, hsa-miR-6829-3p
